# cytoplasmic streaming

Organism: Arabidopsis thaliana
Source: Gene Ontology annotations
Aspect: biological process
Evidence codes: IMP mutant phenotype

The directed flow of cytosol (the liquid component of the cytoplasm) and the organelles it contains.

Genes annotated directly (2):
- FH3 (formin 3): acts upstream of or within, IMP PMID:20023198
- VLN4 (villin 4): acts upstream of or within, IMP PMID:21275995

Identifier: GO:0099636
Parent terms: is a intracellular transport
